# cardiocyte differentiation

Organism: Rattus norvegicus
Source: Gene Ontology annotations
Aspect: biological process
Evidence codes: ISO sequence orthology

The process in which a relatively unspecialized cell acquires the specialized structural and/or functional features of a cell that will form part of the cardiac organ of an individual.

Genes annotated directly (1):
- Bmp2 (bone morphogenetic protein 2): acts upstream of or within, ISO | involved in, ISO

Further genes annotated to more specific terms (163):
Abcb1a, Abcc2, Abcg2, Acadm, Actc1, Actn2, Acvr1, Acvr1b, Adprhl1, Adra1a, Adra1b, Agt, Agtr2, Akap13, Alpk2, Alpk3, Ang2, Ankrd11, Arid1a, Asb2, Atg5, Atg7, Bmp10, Bmp4, Bmpr1a,
C16h10orf71, Cacybp, Calr, Camk2d, Carmn, Cav3, Cby1, Ccnb1, Cdc42, Cdk1, Cited2, Cripto, Csrp3, Ctcf, Cxadr, Dicer1, Ece2, Edn1, Ednra, Eomes, Fhl2, Fhod3, Folr1, Foxp1, Gata4,
Gata6, Greb1l, Grem1, Gsk3b, Hand2, Hdac2, Hes1, Hey2, Hnrnpu, Ifitm3, Ift20, Ift88, Inhba, Irx3, Isl1, Itgb1, Jag1, Kcnj8, Kdm6b, Large1, Lmna, Lrrc10, Maml1, Map2k4, Mapk1,
Mapk3, Mef2c, Meis1, Mesp1, Met, Mir143, Mir145, Mir195, Mir199a2, Mir208a, Mir21, Mir214, Mir23a, Mir23b, Mir24-1, Mir24-2, Mtor, Myh10, Myh11, Myh6, Myl2, Mylk3, Myo18b, Myocd, Naglu,
Nebl, Nkx2-5, Nkx2-6, Notch1, Nox4, Nppa, Nppb, Nrap, Nrg1, Pdcd4, Pdgfra, Pdgfrb, Pdlim5, Pitx2, Plec, Popdc1, Popdc2, Pou5f1, Prickle1, Prkg1, Prox1, Rara, Rarb, Rbm10, Rbpj,
Rest, Rxra, Rxrb, Sgcb, Sgcd, Shox2, Sik1, Sirt6, Slc8a1, Slc9a1, Smad4, Sorbs2, Sox17, Sox18, Sox6, Speg, Spry1, Srf, Syne1, Tbx18, Tbx2, Tbx3, Tbx5, Tbxt, Tcap,
Tenm4, Tgfb2, Tgfbr3, Timm44, Tsc1, Ttn, Twist1, Vcam1, Vegfa, Wnt3a, Wt1, Xirp1, Zmpste24

Identifier: GO:0035051
Synonyms: cardiac cell differentiation; heart cell differentiation
Parent terms: is a cell differentiation; part of heart development
Child terms with annotated genes: cardiac septum cell differentiation (5); cardiac endothelial cell differentiation (6); cardioblast differentiation (14); cardiac cell development (95); cardiac muscle cell differentiation (130); cardiac cell fate commitment (13); cardiac fibroblast cell differentiation (6); cardiac neuron differentiation (1); cardiac vascular smooth muscle cell differentiation (9); cardiac neural crest cell differentiation involved in heart development (14); endocardial cushion cell differentiation (2)
